microRNA set: retinoic acid binding (GO:0001972)
Species: Rattus norvegicus
Database: miEAA, GO Annotations indirect mature

microRNAs (2):
rno-miR-27a-3p, rno-miR-27b-3p
